Organism: Homo sapiens
Source: BloodGen3 blood transcription modules
Method: co-expression across 16 blood transcriptome conditions

Genes (22):
APOM, ATL1, CA13, CETP, CFAP161, CMTM1, COL6A3, COPG2, DHRS9, EHD3, ELOVL7, FNBP1L, H2AC17, HOXD12, LOC113230, HS.571130, HS.581828, HS.582046, OCRL, PLAAT1, SEMG1, ST7

Module: M16.93
Module aggregate: A31
